regulation of sensory perception of pain
Gallus gallus, Gene Ontology annotations

Any process that modulates the frequency, rate or extent of the sensory perception of pain, the series of events required for an organism to receive a painful stimulus, convert it to a molecular signal, and recognize and characterize the signal.

Identifier: GO:0051930
Parent terms: is a regulation of sensory perception
Regulates: regulates sensory perception of pain
Child terms with annotated genes: positive regulation of sensory perception of pain (1)
Aspect: biological process
Evidence codes: IBA biological aspect of ancestor; IEA electronic annotation

Genes annotated directly (2):
- ACPP (acid phosphatase, prostate): involved in, IBA
- A0A8V0Z7J9: involved in, IBA

Genes annotated directly: involved in, IEA (4):
ADORA1, GPR171, GRM1, MGLL

Further genes annotated to more specific terms (1):
- ATPSCKMT (ATP synthase c subunit lysine N-methyltransferase)
